bacterial-type flagellum-dependent swarming motility
Pseudomonas aeruginosa PAO1, Gene Ontology annotations

Bacterial-type flagellum-dependent cell motility in which the action of numerous flagella results in the smooth movement of a group of cells along a solid surface. Swarming motility is observed in groups of bacteria.

Identifier: GO:0071978
Synonyms: bacterial-type flagellum-mediated cell swarming
Parent terms: is a bacterial-type flagellum-dependent cell motility
Aspect: biological process
Evidence codes: IBA biological aspect of ancestor; IDA direct assay; IEA electronic annotation; IEP expression pattern; IMP mutant phenotype

Genes annotated directly (25):
- PA4332 (hypothetical protein): involved in, IMP PMID:17586642
- algR (alginate biosynthesis regulatory protein AlgR): involved in, IMP PMID:17158671
- PA1242 (hypothetical protein): involved in, IMP PMID:24376018
- ccmC (heme exporter protein CcmC): involved in, IMP PMID:16824107
- clpP1: involved in, IMP PMID:22123702
- cheZ (protein phosphatase CheZ): involved in, IMP PMID:7860605
- purN (phosphoribosylglycinamide formyltransferase): involved in, IMP PMID:17158671
- motA (flagellar motor protein MotA): involved in, IMP PMID:15629949; IMP PMID:25349157; IEA; IBA
- PA5208 (hypothetical protein): involved in, IMP PMID:17158671; IBA
- ccmF (cytochrome c-type biogenesis protein CcmF): involved in, IMP PMID:16824107
- phoB (two-component response regulator PhoB): involved in, IMP PMID:24023943
- pfpI (protease PfpI): involved in, IMP PMID:22123702
- xcpU (type II secretion system protein H): involved in, IMP PMID:17158671
- motB (flagellar motor protein MotB): involved in, IMP PMID:15629949; IMP PMID:25349157; IBA
- motC (flagellar motor protein): involved in, IMP PMID:15629949; IEA; IBA
- typA (regulatory protein TypA): involved in, IMP PMID:17158671
- lasB (elastase LasB): involved in, IMP PMID:18245294
- tonB: involved in, IMP PMID:17623027
- estA (esterase): involved in, IDA PMID:20360178
- PA0428 (ATP-dependent RNA helicase): involved in, IMP PMID:17158671
- pvdQ (acyl-homoserine lactone acylase PvdQ): involved in, IEP PMID:18245294; IMP PMID:18245294
- motD (flagellar motor protein MotD): involved in, IMP PMID:15629949
- PA4857 (hypothetical protein): involved in, IMP PMID:26858696
- ppx (exopolyphosphatase): involved in, IDA PMID:24275100
- lon (Lon protease): involved in, IMP PMID:17259618

Genes annotated directly: involved in, IBA (11):
flgB, flgC, flgE, flgF, flgG, fliM, fliP, PA1442, PA5233, pscQ, pscR
